Organism: Homo sapiens
Source: miEAA, GO Annotations indirect mature

microRNAs (19):
hsa-miR-1321, hsa-miR-133a-3p, hsa-miR-139-3p, hsa-miR-15a-5p, hsa-miR-3150b-3p, hsa-miR-4510, hsa-miR-4739, hsa-miR-4756-5p, hsa-miR-4784, hsa-miR-484, hsa-miR-6127, hsa-miR-6129, hsa-miR-6130, hsa-miR-6133, hsa-miR-6758-5p, hsa-miR-6856-5p, hsa-miR-6873-5p, hsa-miR-7106-5p, hsa-miR-765

microRNA set: C4-dicarboxylate transport (GO:0015740)
